Organism: Caenorhabditis elegans
Source: WormBase phenotype annotations

Genes whose perturbation gives this phenotype (35):
- air-1 (Aurora kinase): (RNAi) WBPaper00003325
- aspm-1 (Calponin-homology (CH) domain-containing protein): (allele) WBPaper00044876
- C17G10.13 (THAP-type domain-containing protein): (RNAi) WBPaper00005453
- cdc-14 (Tyrosine-protein phosphatase cdc-14): (RNAi) WBPaper00005453
- cyk-4 (Rac GTPase-activating protein 1): (allele) WBPaper00047056
- dcn-1 (Defective in cullin neddylation protein 1): (RNAi) WBPaper00026631
- dnc-1 (Dynactin subunit 1;Dynein associated protein domain-containing protein): (RNAi) WBPaper00003225
- dnc-2 (putative dynactin subunit 2): (RNAi) WBPaper00003225
- eri-1 (3'-5' exonuclease eri-1): (allele) WBPaper00035246
- gpa-16 (Guanine nucleotide-binding protein alpha-16 subunit): (RNAi) WBPaper00006200
- ima-2 (Importin subunit alpha-2): (RNAi) WBPaper00005637
- imb-1 (Importin N-terminal domain-containing protein): (RNAi) WBPaper00005637
- ipla-1 (Intracellular phospholipase A1): (allele) WBPaper00031898
- K08E3.11 (ncRNA): (allele) WBPaper00047056
- K08E3.13 (ncRNA): (allele) WBPaper00047056
- klp-15 (Kinesin motor domain-containing protein): (RNAi) WBPaper00003965
- klp-16 (Kinesin motor domain-containing protein): (RNAi) WBPaper00003965
- klp-17 (Kinesin motor domain-containing protein): (RNAi) WBPaper00003965; (RNAi) WBPaper00003893
- klp-18 (Kinesin motor domain-containing protein): (allele) WBPaper00044876
- klp-3 (Kinesin-like protein;Kinesin-like protein klp-3): (RNAi) WBPaper00003965
- knl-3 (Kinetochore NuLl): (RNAi) WBPaper00028956
- mei-1 (Meiotic spindle formation protein mei-1): (allele) WBPaper00044876
- mel-26 (Protein maternal effect lethal 26;Protein roadkill): (allele) WBPaper00032438
- mel-28 (Protein mel-28): (RNAi) WBPaper00028457
- ran-1 (GTP-binding nuclear protein ran-1): (RNAi) WBPaper00005637
- rrf-3 (RNA-directed RNA polymerase): (allele) WBPaper00035246
- rsa-1 (Serine/threonine-protein phosphatase 2A regulatory subunit rsa-1): (allele) WBPaper00028993
- sas-4 (Spindle assembly abnormal protein 4): (RNAi) WBPaper00004403
- sas-5 (Spindle assembly abnormal protein 5): (RNAi) WBPaper00024227
- spd-1 (Protein regulator of cytokinesis 1): (allele) WBPaper00003120
- sur-6 (Serine/threonine-protein phosphatase 2A regulatory subunit sur-6): (allele) WBPaper00065185
- T10B5.3 (Small-subunit processome Utp12 domain-containing protein;Utp12 domain-containing protein): (RNAi) WBPaper00028956
- txdc-9 (Thioredoxin domain-containing protein 9): (RNAi) WBPaper00006406
- zen-4 (Kinesin-like protein): (RNAi) WBPaper00038375
- zyg-9 (Zygote defective protein 9): (allele) WB:WBVar00000370

Further genes annotated to more specific terms (207):
AH10.10, air-2, ama-1, aos-1, apr-1, arx-1, atad-3, bir-1, bmk-1, bub-3, C27D9.1, C33D9.13, C37A5.11, cap-2, car-1, cdc-25.1, cdc-42, cdc-48.1, cdc-48.2, cdc-48.3, cdk-4, cdl-1, cgh-1, chp-1, cin-4,
cls-2, cmd-1, cpsf-2, cpsf-4, csn-1, csn-2, csn-3, csn-4, csn-5, csn-6, csnk-1, cyb-3, cye-1, cyp-31A2, ddx-23, dhc-1, dlgr-1, dli-1, dnj-12, dsh-1, dsh-2, dyn-1, dyrb-1, eat-3, ect-2,
eftu-2, ekl-1, emb-27, enpl-1, epg-2, F10E9.11, F26E4.2, F35A5.8, F44A2.3, F54E7.9, F58B6.11, fzy-1, gip-1, goa-1, gpb-1, gpr-1, gpr-2, gsk-3, hcp-1, hcp-2, hcp-4, hel-1, him-10, hmp-2, ify-1,
ima-3, K06A5.2, K07C11.11, K07C11.12, kbp-1, kbp-2, kbp-4, kca-1, kin-19, klc-1, klc-2, klp-19, klp-7, knl-2, kxd-1, lat-1, let-92, let-99, lin-5, lis-1, lit-1, lmn-1, lpin-1, lrr-1, mat-1,
mbk-2, mdf-2, mes-1, mex-6, mig-14, mig-5, mis-12, mlc-4, mom-1, mom-2, mom-4, mom-5, nmy-2, npp-1, npp-9, nud-1, ooc-3, ooc-5, paa-1, par-1, par-2, par-3, par-4, par-5, par-6,
pas-3, pck-2, perm-1, pfd-1, pfd-3, pfd-6, pid-3, pop-1, ppfr-1, pph-4.1, pri-2, pry-1, ptc-1, ptr-2, puf-3, R06B9.7, rab-18, rack-1, ran-2, ran-3, rfc-3, rfl-1, rga-8, rho-1, ric-8,
rnr-2, rpn-3, rpn-9, rpt-6, ruvb-2, saps-1, sart-3, sas-1, sas-2, sas-6, skp-1, skr-1, skr-2, smc-4, spd-2, spd-3, spd-5, spn-4, src-1, such-1, syf-1, T04A8.7, tac-1, taf-5, tat-5,
tba-1, tba-2, tbb-1, tbb-2, tbcd-1, tbg-1, tgs-1, top-2, tost-1, tpxl-1, ubc-12, ubxn-2, unc-73, use-1, vrk-1, W10C8.17, wdr-20, wrm-1, Y110A7A.9, Y18D10A.29, Y43F4B.11, Y43F4B.12, Y56A3A.2, Y66D12A.16, Y92H12A.t1,
Y95B8A.21, ZK1127.5, ZK177.14, ZK858.5, zyg-1, zyg-11, zyg-8

Phenotype: spindle defective early emb
Early embryos exhibit defects in the assembly, disassembly, arrangement, elongation or stabilization of the microtubules and associated molecules that form between opposite poles of a eukaryotic cell during a cell cycle.
Identifier: WBPhenotype:0000759
Parent terms: is a embryonic cell organization biogenesis variant; is a early embryonic lethal; is a spindle variant
Child terms with annotated genes: mitotic spindle defective early emb (223); meiotic spindle defective early emb (11)
